pyrimidine nucleobase biosynthetic process
Rattus norvegicus, Gene Ontology annotations

The chemical reactions and pathways resulting in the formation of pyrimidine nucleobases, 1,3-diazine, organic nitrogenous bases.

Identifier: GO:0019856
Synonyms: pyrimidine base anabolism; pyrimidine base biosynthesis; pyrimidine base biosynthetic process; pyrimidine base formation; pyrimidine base synthesis
Parent terms: is a pyrimidine nucleobase metabolic process; is a nucleobase biosynthetic process; is a pyrimidine-containing compound biosynthetic process
Child terms with annotated genes: 'de novo' pyrimidine nucleobase biosynthetic process (9)
Aspect: biological process
Evidence codes: IBA biological aspect of ancestor

Genes annotated directly (2):
- Ctps1 (CTP synthase 1): involved in, IBA
- Ctps2 (CTP synthase 2): involved in, IBA

Further genes annotated to more specific terms (9):
- Dhfr (dihydrofolate reductase)
- Tyms (thymidylate synthetase)
- Shmt1 (serine hydroxymethyltransferase 1)
- Mtor (mechanistic target of rapamycin kinase)
- Cmpk1 (cytidine/uridine monophosphate kinase 1)
- Cps1 (carbamoyl-phosphate synthase 1)
- Dhodh (dihydroorotate dehydrogenase)
- Cad (carbamoyl-phosphate synthetase 2, aspartate transcarbamylase, and dihydroorotase)
- Umps (uridine monophosphate synthetase)
